Organism: Homo sapiens
Source: Enrichr library PFOCR Pathways 2023
Set type: genes read from a pathway figure of a published paper
Resource: https://pfocr.wikipathways.org/

Genes (11):
- IRF3 (interferon regulatory factor 3)
- IRF9 (interferon regulatory factor 9)
- MAVS (mitochondrial antiviral signaling protein)
- MYD88 (MYD88 innate immune signal transduction adaptor)
- SOCS3 (suppressor of cytokine signaling 3)
- STAT1 (signal transducer and activator of transcription 1)
- STAT2 (signal transducer and activator of transcription 2)
- TBK1 (TANK binding kinase 1)
- TLR3 (toll like receptor 3)
- TRAF3 (TNF receptor associated factor 3)
- TYK2 (tyrosine kinase 2)

Set: PMC4712384 F4
Study: PMC4712384
